# GO0010155 regulation of proton transport

Organism: Mus musculus
Source: miEAA, miRWalk GO mature

microRNAs (1):
mmu-let-7a-5p
